Organism: Homo sapiens
Source: miEAA, miRTarBase mature

microRNAs (1):
hsa-miR-615-3p

microRNA set: ZCCHC12
